# nuclear polyadenylation-dependent snRNA catabolic process

Organism: Macaca mulatta
Source: Gene Ontology annotations
Aspect: biological process
Evidence codes: IBA biological aspect of ancestor

The chemical reactions and pathways occurring in the nucleus and resulting in the breakdown of a small nuclear RNA (snRNA) molecule, initiated by the enzymatic addition of a sequence of adenylyl residues (polyadenylation) at the 3' end the target snRNA.

Genes annotated directly (2):
- ZCCHC7 (zinc finger CCHC-type containing 7): involved in, IBA
- EXOSC10 (exosome component 10): involved in, IBA

Identifier: GO:0071037
Parent terms: is a snRNA catabolic process; is a nuclear RNA surveillance
